Compound: FPL64176
Species: Homo sapiens
Database: DGIdb

Targets (9):
- CACNA1C (calcium voltage-gated channel subunit alpha1 C): activator; GuideToPharmacology
- CACNA1D (calcium voltage-gated channel subunit alpha1 D): activator; GuideToPharmacology
- CACNA1S (calcium voltage-gated channel subunit alpha1 S): activator; GuideToPharmacology
- CBX1 (chromobox 1): DTC
- CYP1A2 (cytochrome P450 family 1 subfamily A member 2): DTC
- CYP2C19 (cytochrome P450 family 2 subfamily C member 19): DTC
- CYP2C9 (cytochrome P450 family 2 subfamily C member 9): DTC
- CYP3A4 (cytochrome P450 family 3 subfamily A member 4): DTC
- MPHOSPH8 (M-phase phosphoprotein 8): DTC
